Transcription factor: ZNF207 (zinc finger protein 207)
Species: Homo sapiens
Database: ChEA3 tissue library, muscle
Content: genes co-expressed with the factor in samples of this tissue

Co-expressed genes (300):
SREK1, AC092881.1, MON2, MKLN1, NKTR, ATAD2B, PHIP, CRLF3, SON, BRAF, KMT2E, TMEM33, ZNF655, SMCHD1, USP34, NUFIP2, PHC3, SMG1P3, DMTF1, MDM4, ALMS1, CENPC, RP11-157K17.5, NR2C2, SMG1,
HYCC2, RBM39, ANKRD36, MYSM1, TET2, CHD1, SCAF11, SMG1P1, BAZ2B, CCNT2, TAS2R30, RAPGEF6, LRRTM2, PIKFYVE, WDR33, OTULIN, CHD9, CPLANE1, SRSF10, INO80D, LHFPL5, ZNF587, CDK12, MAP3K2, BIRC6,
NFAT5, ANKRD17, OGT, SETD2, MARCHF1, ZNF782, DICER1, GDAP2, BDP1, WDFY3, ZNF451, LATS1, AGO3, RP11-437B10.1, ZNF292, NAA25, INTS6, TENT2, NF1, UBR5, NPAT, SENP6, CEP95, TAS2R64P, ZNF814,
RBM12B, ZFYVE16, SYNRG, NAIP, KMT2A, BRWD1, AC002543.2, TRIM33, CPSF6, RP11-274B21.1, TRA2B, DCAF16, KMT2C, ANKRD36C, ZNF644, ANKRD36B, RBM25, NIPBL, TCF7, FRYL, GAPVD1, QTRT2, PTBP2, VPS13B, TASOR2,
BPTF, HOOK3, LCOR, ARFGEF1, ZNF326, PCNX4, RALGAPA1, RP11-351O1.4, DHX36, AQR, VPS54, NCOR1, GPATCH2L, THADA, N4BP2L2, ZNF800, VPS13C, AFF4, DMXL1, ZNF587B, HNRNPU, AHCTF1, ARID2, ZNF559, KAT6A,
ANKRD12, RICTOR, PFN1P2, ARID4B, DENND4A, CHD2, TAC4, MED13, PLEKHA3, PDS5B, HEATR5B, KDM5A, U2SURP, ARHGEF12, AP1G1, PHLPP2, TRIP12, ATXN7, PPP6R3, NPIPB4, DGKH, SYNE1, PAN3, FAM135A, USP45,
ASH1L, ZNF141, AP000769.1, KIAA0825, ATM, RP11-474L11.5, BCLAF1, DIP2C-AS1, LRBA, RP11-15J10.8, RTTN, RESF1, JMJD1C, GPR18, INVS, FUBP1, ANKRD44, XRN1, RANBP2, ZNF121, SFPQ, NCBP3, RP11-453N18.1, RRP8, KATNBL1,
GS1-124K5.2, ZNF721, SPG11, AP3B2, KANSL1, RELCH, PRP4K, NCBP1, TMED8, SETX, MYO9A, ZBTB37, LPP, POU2F1, RIF1, NPHP3, BTAF1, SF3B1, TYW5, UBXN7, ZNF460, MPV17L, RBM26, UBN2, PRSS48,
ERCC6L2, SLC10A1, NBEAL1, PIK3C3, ZBTB20, RAB11FIP1P1, CEP128, RLIMP1, ANKHD1, NHLRC2, RLIM, ATRX, GK5, IFNK, AL596220.1, PCNX1, SPICE1, ZNF442, ADGB, PBRM1, ETF1P2, ZDHHC17, PARP8, SMC5, CNTRL,
DOP1A, ZNF789, RC3H1, EFCAB13, TMEM14EP, RP11-420A21.1, SENP5, RNF169, AHI1, FLVCR1, ZNF81, MTMR7, MBD5, ZBED6, PAXIP1, HELZ, SCAF8, TMEM168, SCLT1, CRYBG3, CNOT6L, KDM4C, MGA, RFX3, AC159540.14,
RP11-157L3.11, TRPM7, SMG1P5, ZNF638, RP11-1023L17.1, DDX3X, ZZZ3, CFLAR, MRPL42, SNRPGP18, NUP153, ARHGAP5, TMEM161B, G3BP1, NAA15, ITPR2, ZNF264, SHOC1, SUZ12P1, PAPOLG, CTDSPL2, RP11-345I18.4, DMXL2, PRRC2C, CCDC66,
AC069063.2, FARP2, DENND4C, ANGEL2, MAGI3, FANCC, BOD1L1, BRWD3, OGA, BTBD7, ZC3H11A, ALG13, LRCH3, SMAD2, LINS1, UTP20, ATF7IP, MAK, RGPD6, MED13L, MED28, DGKE, PCF11, WDR27, NPL
